Organism: Homo sapiens
Source: DISEASES (Jensen lab), knowledge channel; confidence from 1 to 5

Genes annotated directly (2):
- AP3D1 (adaptor related protein complex 3 subunit delta 1): confidence 4, UniProtKB-KW
- BLOC1S5 (biogenesis of lysosomal organelles complex 1 subunit 5): confidence 4, UniProtKB-KW

Genes annotated directly: confidence 5, MedlinePlus | confidence 4, UniProtKB-KW (9):
- HPS3 (HPS3 biogenesis of lysosomal organelles complex 2 subunit 1)
- HPS1 (HPS1 biogenesis of lysosomal organelles complex 3 subunit 1)
- BLOC1S3 (biogenesis of lysosomal organelles complex 1 subunit 3)
- HPS5 (HPS5 biogenesis of lysosomal organelles complex 2 subunit 2)
- DTNBP1 (dystrobrevin binding protein 1)
- AP3B1 (adaptor related protein complex 3 subunit beta 1)
- HPS4 (HPS4 biogenesis of lysosomal organelles complex 3 subunit 2)
- BLOC1S6 (biogenesis of lysosomal organelles complex 1 subunit 6)
- HPS6 (HPS6 biogenesis of lysosomal organelles complex 2 subunit 3)

Term: Hermansky-Pudlak syndrome
A syndrome characterized by oculocutaneous albinism, bleeding problems due to platelet storage pool defect, visual impairment and lysosomal accumulation of ceroid lipofuscin.
Identifier: DOID:3753
Synonyms: Hermanski-Pudlak syndrome; HPS
Parent terms: is a platelet storage pool deficiency; is a Inherited Blood Coagulation Disease; is a Syndromic Oculocutaneous Albinism
